# multi-eIF complex

Organism: Bos taurus
Source: Gene Ontology annotations
Aspect: cellular component
Evidence codes: IEA electronic annotation

A multifactor complex composed of multiple translation initiation factors and the initiatior tRNAiMet, which is ready to bind to the small (40S) ribosome to form the 43S preinitiation complex. In S. cerevisiae, this complex is composed of eIF1, eIF2, eIF3, and eIF5.

Genes annotated directly (1):
- EIF1 (eukaryotic translation initiation factor 1): part of, IEA

Identifier: GO:0043614
Synonyms: multifactor translation initiation factor (eIF) complex
Parent terms: is a ribonucleoprotein complex; part of cytoplasm
